Organism: Homo sapiens
Source: Harmonizome dataset GeneRIF Biological Term Annotations
Set type: biological term
Association: gene-biological term associations from literature-supported statements describing functions of genes
Measurement: association by literature curation

Genes (8):
COIL, AMOT, XRCC5, ERBB4, ATXN1, XRCC6, TNFRSF8, WDR48

Set: p80
